microRNA set: GO0005375 copper ion transmembrane transporter activity
Species: Homo sapiens
Database: miEAA, miRWalk GO mature

microRNAs (15):
hsa-let-7d-5p hsa-miR-122-5p hsa-miR-124-3p hsa-miR-148b-3p hsa-miR-16-5p hsa-miR-183-5p hsa-miR-21-5p hsa-miR-218-5p hsa-miR-24-3p hsa-miR-320a-3p hsa-miR-335-5p hsa-miR-374b-5p hsa-miR-423-3p hsa-miR-484 hsa-miR-9-5p
